Organism: Homo sapiens
Source: Enrichr library Rummagene signatures
Set type: gene sets mined from supplementary tables of open-access papers
Resource: https://rummagene.com/

Labelled up (45):
- HYPK (huntingtin interacting protein K)
- APOA1 (apolipoprotein A1)
- FERMT1 (FERM domain containing kindlin 1)
- VPS4B (vacuolar protein sorting 4 homolog B)
- ZNFX1 (zinc finger NFX1-type containing 1)
- EVL (Enah/Vasp-like)
- CAPRIN1 (cell cycle associated protein 1)
- STAT1 (signal transducer and activator of transcription 1)
- PPP2R5A (protein phosphatase 2 regulatory subunit B'alpha)
- KCTD12 (potassium channel tetramerization domain containing 12)
- PPP3R1 (protein phosphatase 3 regulatory subunit B, alpha)
- CERT1 (ceramide transporter 1)
- POLR2I (RNA polymerase II subunit I)
- FLOT2 (flotillin 2)
- PACSIN2 (protein kinase C and casein kinase substrate in neurons 2)
- ACLY (ATP citrate lyase)
- NHERF1 (NHERF family PDZ scaffold protein 1)
- TAP2 (transporter 2, ATP binding cassette subfamily B member)
- MGST1 (microsomal glutathione S-transferase 1)
- CDC42EP4 (CDC42 effector protein 4)
- NAMPT (nicotinamide phosphoribosyltransferase)
- RAB18 (RAB18, member RAS oncogene family)
- ASS1 (argininosuccinate synthase 1)
- UBE2H (ubiquitin conjugating enzyme E2 H)
- ACOD1 (aconitate decarboxylase 1)
- NMRAL1 (NmrA like redox sensor 1)
- SNTB1 (syntrophin beta 1)
- PSMD4 (proteasome 26S subunit ubiquitin receptor, non-ATPase 4)
- SLC2A14 (solute carrier family 2 member 14)
- PRDX1 (peroxiredoxin 1)
- GID8 (GID complex subunit 8 homolog)
- NMT1 (N-myristoyltransferase 1)
- PSMB3 (proteasome 20S subunit beta 3)
- UNC13D (unc-13 homolog D)
- SQSTM1 (sequestosome 1)
- ACSL1 (acyl-CoA synthetase long chain family member 1)
- VTN (vitronectin)
- API5 (apoptosis inhibitor 5)
- GGA1 (golgi associated, gamma adaptin ear containing, ARF binding protein 1)
- SLC2A3 (solute carrier family 2 member 3)
- EHD3 (EH domain containing 3)
- EFHD1 (EF-hand domain family member D1)
- TTR (transthyretin)
- ARFIP1 (ARF interacting protein 1)
- MARCKSL1 (MARCKS like 1)

Set: PMC8209092-41598 2021 89810 MOESM4 ESM.xlsx-LPS UP-SYMBOL
Study: PMC8209092
